Organism: Mus musculus (genes given as human orthologs)
Source: Harmonizome dataset MPO Gene-Phenotype Associations
Set type: phenotype
Association: gene-phenotype associations from phenotyping studies of knockout mice
Measurement: association by various assays depending on phenotype

Genes (45):
- LGMN (legumain)
- MPV17 (mitochondrial inner membrane protein MPV17)
- MYO1E (myosin IE)
- NPHP3 (nephrocystin 3)
- CRIM1 (cysteine rich transmembrane BMP regulator 1)
- HSPA5 (heat shock protein family A (Hsp70) member 5)
- NOS3 (nitric oxide synthase 3)
- AGA (aspartylglucosaminidase)
- CD151 (CD151 molecule (Raph blood group))
- CD1D (CD1d molecule)
- TRPV5 (transient receptor potential cation channel subfamily V member 5)
- KCP (kielin cysteine rich BMP regulator)
- LAMA5 (laminin subunit alpha 5)
- MAS1 (MAS1 proto-oncogene, G protein-coupled receptor)
- AGTR2 (angiotensin II receptor type 2)
- AGTR1 (angiotensin II receptor type 1)
- REN (renin)
- AQP2 (aquaporin 2)
- GLIS2 (GLIS family zinc finger 2)
- BCL2 (BCL2 apoptosis regulator)
- PDSS2 (decaprenyl diphosphate synthase subunit 2)
- PKD1 (polycystin 1, transient receptor potential channel interacting)
- GALNT3 (polypeptide N-acetylgalactosaminyltransferase 3)
- COL4A4 (collagen type IV alpha 4 chain)
- DACT3 (dishevelled binding antagonist of beta catenin 3)
- INVS (inversin)
- LIN7C (lin-7 cell polarity scaffold C)
- PTGS2 (prostaglandin-endoperoxide synthase 2)
- APRT (adenine phosphoribosyltransferase)
- COL4A3 (collagen type IV alpha 3 chain)
- XDH (xanthine dehydrogenase)
- UMOD (uromodulin)
- WT1 (WT1 transcription factor)
- TRPS1 (transcriptional repressor GATA binding 1)
- WWTR1 (WW domain containing transcription regulator 1)
- KCNN4 (potassium calcium-activated channel subfamily N member 4)
- GRHPR (glyoxylate and hydroxypyruvate reductase)
- GDNF (glial cell derived neurotrophic factor)
- PKHD1 (PKHD1 ciliary IPT domain containing fibrocystin/polyductin)
- SMAD3 (SMAD family member 3)
- INS (insulin)
- SLC2A9 (solute carrier family 2 member 9)
- DCN (decorin)
- AGT (angiotensinogen)
- LEP (leptin)

Gene set: abnormal kidney interstitium morphology
any structural anomaly of the kidney region located between the nephrons, ureteric epithelia (ureteric tips, trunk and collecting duct system) and renal vasculature, and composed of renal support cells, including fibroblasts and macrophages, and mesenchymal stroma or interstitial cells; the renal vasculature lies within the renal interstitium but is not a part of it; various conditions can lead to scarring (fibrosis) and congestion of this area, which can cause kidney dysfunction and failure (Mammalian Phenotype Ontology, MP_0011425)
Link: http://www.informatics.jax.org/searches/Phat.cgi?id=MP:0011425
